Centruroides hirsutipalpus: curated Gene Ontology annotations
Source: UniProt-GOA
Evidence codes: IDA direct assay

sodium channel regulator activity (molecular function, GO:0017080)
- C0HMC6 (Beta-toxin Chirp 9): enables, IDA PMID:41441619
- C0HMC5 (Beta-toxin Chirp 7): enables, IDA PMID:41441619

toxin activity (molecular function, GO:0090729)
- C0HMC6: enables, IDA PMID:41441619
- C0HMC5: enables, IDA PMID:41441619
